Organism: Homo sapiens
Source: Enrichr library Rare Diseases GeneRIF ARCHS4 Predictions
Set type: genes associated with a disease
Resource: https://www.ncbi.nlm.nih.gov/gene/about-generif

Genes (200):
ABRA, AC013461.1, ACTA1, ACTC1, ACTN2, ACTN3, ADPRHL1, ADSS1, AGL, ALPK3, AMPD1, ANKRD2, ANKRD23, APOBEC2, ART1, ASB10, ASB2, ASB5, ATP1B4, ATP2A1, BIN1, C10orf71, CA3, CACNA1S, CACNB1,
CACNG1, CALML6, CAND2, CAP2, CASQ1, CASQ2, CAV3, CAVIN4, CDH15, CFL2, CH17-472G23.4, CHRNA1, CHRNB1, CHRND, CHRNG, CKM, CKMT2, CLCN1, CLTCL1, CMYA5, COQ8A, CORO6, COX6A2, CSRP3, CYB5R1,
DCAF6, DES, DHRS7C, DMPK, DUSP13B, DUSP29, ENO3, FBP2, FBXO40, FHL1, FHL3, FITM1, FXYD1, FYCO1, GAMT, GYS1, HJV, HRC, HSPB2, HSPB2-C11orf52, HSPB3, HSPB6, HSPB8, ITGA7, ITGB1BP2,
JPH1, JPH2, KBTBD12, KCNJ12, KLHL30, KLHL31, KLHL38, KLHL40, KLHL41, LDB3, LMCD1, LMOD2, LRRC14B, LRRC2, LRRC20, LRRC39, MAMSTR, MB, MSS51, MYADML2, MYBPC1, MYBPC2, MYBPH, MYF5, MYF6,
MYH1, MYH2, MYH3, MYH8, MYL1, MYL11, MYL6B, MYLK2, MYMK, MYO18B, MYOD1, MYOG, MYOM1, MYOM2, MYOM3, MYOT, MYOZ1, MYOZ3, MYPN, NEB, NEXN, NRAP, NT5C1A, OBSCN, PACSIN3,
PDE4DIP, PDLIM3, PEBP4, PERM1, PFKFB1, PFKM, PGAM2, PGM1, PLPP7, POPDC3, PPDPFL, PPP1R3A, PPP1R3C, PRKAG3, PROB1, PRR32, PYGM, RAPSN, RBM24, RP11-451G4.2, RP11-766F14.2, RPL3L, RPL7P3, RTN2, RYR1,
SCN4A, SEMA6C, SETD7, SGCA, SGCG, SH3BGR, SHISA4, SIX1, SLN, SMCO1, SMPX, SMTNL1, SMTNL2, SMYD1, SPEG, SRL, SRPK3, STAC3, STBD1, STYXL2, SVIL, SYNPO, SYNPO2L, SYPL2, TACC2,
TBX15, TCAP, TCEA3, TMEM38A, TMEM52, TMOD4, TNNC1, TNNC2, TNNI1, TNNI2, TNNT1, TNNT3, TPM2, TRDN, TRIM54, TRIM55, TTN, TXLNB, UCP3, UNC45B, USP13, VGLL2, XIRP1, XIRP2, YIPF7

Gene list: Multiple pterygium syndrome lethal type
